# Prkaa2

Organism: Mus musculus
Source: miEAA, miRTarBase mature

microRNAs (2):
- mmu-miR-335-3p
- mmu-miR-335-5p
